Organism: Homo sapiens
Source: Harmonizome dataset PFOCR Pathway Figure Associations 2024
Set type: pathway
Association: protein-pathway associations extracted from figures in published literature
Measurement: association by literature curation

Genes (40):
- ERG (ETS transcription factor ERG)
- CTCF (CCCTC-binding factor)
- IRF8 (interferon regulatory factor 8)
- CD19 (CD19 molecule)
- HOXA7 (homeobox A7)
- SYK (spleen associated tyrosine kinase)
- ETS2 (ETS proto-oncogene 2, transcription factor)
- VPREB1 (V-set pre-B cell surrogate light chain 1)
- TCF7 (transcription factor 7)
- CXCR4 (C-X-C motif chemokine receptor 4)
- CD79B (CD79b molecule)
- LEF1 (lymphoid enhancer binding factor 1)
- SIRT3 (sirtuin 3)
- FOXO1 (forkhead box O1)
- BLNK (B cell linker)
- RAG1 (recombination activating 1)
- BCL11A (BCL11 transcription factor A)
- E2F2 (E2F transcription factor 2)
- ETS1 (ETS proto-oncogene 1, transcription factor)
- BCL2 (BCL2 apoptosis regulator)
- ID3 (inhibitor of DNA binding 3)
- SOX4 (SRY-box transcription factor 4)
- NOTCH1 (notch receptor 1)
- VPREB3 (V-set pre-B cell surrogate light chain 3)
- HDAC7 (histone deacetylase 7)
- GATA3 (GATA binding protein 3)
- POU2F1 (POU class 2 homeobox 1)
- EZH2 (enhancer of zeste 2 polycomb repressive complex 2 subunit)
- PAX5 (paired box 5)
- CEBPB (CCAAT enhancer binding protein beta)
- BCL6 (BCL6 transcription repressor)
- ID2 (inhibitor of DNA binding 2)
- STAT3 (signal transducer and activator of transcription 3)
- BLK (BLK proto-oncogene, Src family tyrosine kinase)
- EGR1 (early growth response 1)
- RUNX3 (RUNX family transcription factor 3)
- RUNX2 (RUNX family transcription factor 2)
- CD79A (CD79a molecule)
- IRF4 (interferon regulatory factor 4)
- PTEN (phosphatase and tensin homolog)

Gene list: PMC2896911__F8
Regulatory network that links the activities of an ensemble of transcriptional regulators, signaling components and survival factors in developing B cells into a common pathway (Pathway Figure Optical Character Recognition, )
Study: PMC2896911
Link: https://pfocr.wikipathways.org/figures/PMC2896911__F8.html
